perforant pathway to dendrate granule cell synapse
Mus musculus, Gene Ontology annotations

A neuron to neuron synapse of a pyramidal neuron in the entorhinal cortex onto a granule cell in the dentate gyrus of the hippocampus.

Identifier: GO:0140240
Synonyms: perforant pathway to DG granule cell synapse
Parent terms: is a synapse
Aspect: cellular component
Evidence codes: IDA direct assay; IMP mutant phenotype; ISO sequence orthology

Genes annotated directly (3):
- Ngdn (neuroguidin, EIF4E binding protein): is active in, ISO
- Tent2 (terminal nucleotidyltransferase 2): is active in, ISO
- Zdhhc17 (zinc finger, DHHC domain containing 17): is active in, IDA PMID:24277827; IMP PMID:24277827
